Compounds and their targets, Probes & Drugs
Organism: Homo sapiens
Each line gives the genes, then the name.

CYP17A1 (inhibitor; biochemical pActivity 6.52; cellular pActivity 6.68; drug target); AR (inhibitor, antagonist; biochemical pActivity 6.42; cellular pActivity 6.07; drug target); CYP21A2 (biochemical pActivity 6.61) -> GALETERONE
CYP17A1 (inhibitor; biochemical pActivity 6.66; drug target); AR (antagonist; drug target) -> Seviteronel
CYP17A1 (inhibitor; biochemical pActivity 7.0) -> YXG-158
CYP17A1 (inhibitor; biochemical pActivity 7.57) -> CFG-920
CYP17A1 (inhibitor; biochemical pActivity 7.8; drug target); AR (biochemical pActivity 4.77); PGR (biochemical pActivity 5.51) -> ABIRATERONE ACETATE
CYP19A1 (biochemical pActivity 4.33) -> PD060325
CYP19A1 (biochemical pActivity 4.45); PRKCA (biochemical pActivity 5.34) -> CALCEOLARIOSIDE B
CYP19A1 (biochemical pActivity 4.48) -> KBU2046
CYP19A1 (biochemical pActivity 4.5) -> PD183025
CYP19A1 (biochemical pActivity 4.51); PPO2 (biochemical pActivity 6.03); PNLIP (biochemical pActivity 4.53) -> MORACIN N
CYP19A1 (biochemical pActivity 4.57); NQO2 (biochemical pActivity 4.97) -> PD182462
CYP19A1 (biochemical pActivity 4.72) -> d-Aminoglutethimide
CYP19A1 (biochemical pActivity 4.77); HSD17B1 (biochemical pActivity 6.68); ESR1 (cellular pActivity 4.96) -> PD101971
CYP19A1 (biochemical pActivity 4.78) -> MONODICTYOCHROMONE B
CYP19A1 (biochemical pActivity 4.78); ALDH1A1 (biochemical pActivity 4.4); FFP (biochemical pActivity 6.4) -> DOCOSAPENTAENOIC ACID
CYP19A1 (biochemical pActivity 4.79) -> PD181085
CYP19A1 (biochemical pActivity 4.81) -> NSC-122427
CYP19A1 (biochemical pActivity 4.84) -> PD181111
CYP19A1 (biochemical pActivity 4.85) -> PD180900
CYP19A1 (biochemical pActivity 4.9) -> PD181188
CYP19A1 (biochemical pActivity 4.95) -> PD180136
CYP19A1 (biochemical pActivity 4.96) -> PD180899
CYP19A1 (biochemical pActivity 5.0) -> PD180892
CYP19A1 (biochemical pActivity 5.0) -> PD180894
CYP19A1 (biochemical pActivity 5.01) -> BROUSSOFLAVONOL F
CYP19A1 (biochemical pActivity 5.01) -> NSC-94891
CYP19A1 (biochemical pActivity 5.02) -> Butin
CYP19A1 (biochemical pActivity 5.04); CYP11B1 (biochemical pActivity 5.35; cellular pActivity 5.82); CYP11B2 (biochemical pActivity 7.48; cellular pActivity 7.48) -> PD180954
CYP19A1 (biochemical pActivity 5.07) -> PD181119
CYP19A1 (biochemical pActivity 5.08) -> PD180895
CYP19A1 (biochemical pActivity 5.08) -> PD181488
CYP19A1 (biochemical pActivity 5.1); CYP11B2 (cellular pActivity 5.94); CYP11B1 (cellular pActivity 6.33) -> PD180505
CYP19A1 (biochemical pActivity 5.1); MAOB (cellular pActivity 5.83) -> (+/-)-7-methoxy-2-phenylchroman-4-one
CYP19A1 (biochemical pActivity 5.11); CYP11B2 (biochemical pActivity 7.43); CYP11B1 (biochemical pActivity 5.71) -> PD181199
CYP19A1 (biochemical pActivity 5.13) -> PD181242
CYP19A1 (biochemical pActivity 5.13); CYP11B1 (biochemical pActivity 6.5); CYP11B2 (biochemical pActivity 6.77) -> PD181200
CYP19A1 (biochemical pActivity 5.15) -> ROGLETIMIDE
CYP19A1 (biochemical pActivity 5.15) -> ISOGEMICHALCONE C
CYP19A1 (biochemical pActivity 5.18); CYP11B1 (biochemical pActivity 5.27; cellular pActivity 6.05); CYP11B2 (biochemical pActivity 7.92; cellular pActivity 7.92) -> PD180986
CYP19A1 (biochemical pActivity 5.19) -> PD182608
